GO term: glycerolipid metabolic process
Species: Xenopus laevis
Database: Gene Ontology annotations
Description: The chemical reactions and pathways involving glycerolipids, any lipid with a glycerol backbone. Diacylglycerol and phosphatidate are key lipid intermediates of glycerolipid biosynthesis.
Identifier: GO:0046486
Synonyms: glycerolipid metabolism
Parent terms: is a lipid metabolic process
Child terms with annotated genes: acylglycerol metabolic process (15); glycerophospholipid metabolic process (131); glycerolipid biosynthetic process (94); glycerolipid catabolic process (7)
Aspect: biological process
Evidence codes: IEA electronic annotation

Genes annotated directly: acts upstream of or within, IEA (13):
- agk.L (acylglycerol kinase L homeolog)
- agk.S (acylglycerol kinase S homeolog)
- dgat1.L (diacylglycerol O-acyltransferase 1 L homeolog)
- dgka.L (diacylglycerol kinase alpha L homeolog)
- dgkb.L (diacylglycerol kinase beta L homeolog)
- dgkd.L (diacylglycerol kinase delta L homeolog)
- dgkd.S (diacylglycerol kinase delta S homeolog)
- dgke.L (diacylglycerol kinase epsilon L homeolog)
- dgke.S (diacylglycerol kinase epsilon S homeolog)
- dgkk.L (diacylglycerol kinase kappa L homeolog)
- dgkq.L (diacylglycerol kinase theta L homeolog)
- dgkq.S (diacylglycerol kinase theta S homeolog)
- dgkz.S (diacylglycerol kinase, zeta S homeolog)

Further genes annotated to more specific terms (140):
abhd1, abhd1.S, abhd3.L, abhd3.S, abhd4.L, abhd4.S, abhd6.L, abhd6.S, awat1.L, awat1.S, bpnt1.L, bpnt2.L, bpnt2.S, cdipt.L, cds1.L, cds2.L, cds2.S, cept1.S, chpt1.L, chpt1.S, dgat2.L, dgat2.S, dgat2l6.L, dpm1.L, dpm1.S,
enpp2.L, enpp2.S, fig4.L, gnpat.S, gpam.L, gpam.S, gpat3.L, impa1.L, impa1.S, impa2.L, impa2.S, inpp1.L, inpp5a.2.L, inpp5a.L, inpp5a.S, inpp5b.L, inpp5d.L, inpp5d.S, inpp5j.L, inpp5k.L, inppl1a.L, inppl1b.L, lipe.L, lipe.S, lipi.L,
lipi.S, lpl.S, mboat7.L, mogat1.L, mogat2.2.L, mogat2.L, mppe1.L, mtmr1.L, mtmr3.L, mtmr3.S, mtmr4.L, mtmr4.S, mtmr7.L, ocrl.L, ocrl.S, pcyt1a.L, pcyt1b.S, pcyt2.L, pemt.L, pgap2.L, pgap3.L, pgap4.L, pgp.L, pgs1.S, pi4k2a.L,
pi4k2b.L, pi4k2b.S, pi4ka.L, pi4ka.S, pi4kb.L, piga.L, pigb.S, pigc.L, pigc.S, pigf.L, pigf.S, pigg.S, pigk.S, pigl.L, pigm.L, pign.S, pigo.L, pigp.L, pigq.L, pigq.S, pigs.L, pigu.L, pigw.S, pigx.L, pik3c2a.L,
pik3c2a.S, pik3c3.L, pik3ca.S, pik3cb.L, pik3cb.S, pik3cg.S, pik3r1.S, pikfyve.L, pip4k2a.L, pip4k2a.S, pip4k2b.L, pip4k2b.S, pip4k2c.L, pip4k2c.S, pip4p1.L, pip4p1.S, pip4p2.L, pip4p2.S, pip5k1a.S, pip5k1b.L, pip5k1c.S, pip5kl1.S, pisd.L, pisd.S, pisdl.L,
pld1.L, pld1.S, pld2.L, ptdss1.S, ptdss2.L, ptdss2.S, pten.L, pten.S, sacm1l.L, synj1.L, synj1.S, tmem150a.L, uvrag.L, uvrag.S, vac14.L
